GOBP_DNA_TEMPLATED_DNA_REPLICATION
Homo sapiens, MSigDB 2026.2.Hs, GO biological process

DNA-templated DNA replication

Exact source: GO:0006261

Members (165):
AGER AICDA ASF1A ATAD5 ATR ATRX BARD1 BAZ1A BCL6 BLM BOD1L1 BRCA1 BRCA2 CARM1 CDC34 CDC45 CDC6 CDC7 CDK2AP1 CDK9 CDT1 CENPS CENPX CHRAC1 CUL2
CUL4A CUL4B DACH1 DBF4 DBF4B DDB1 DDX11 DNA2 DONSON DTL DYNLL1 E2F7 E2F8 ELOB ELOC EME1 EME2 ENDOG ETAA1 EXD2 EXO1 FAM111A FAM111B FANCM FBH1
FBXO5 FEN1 GEN1 GINS1 GINS3 GINS4 GMNC GMNN HELB HLTF INO80 KAT7 KHDC3L LIG1 LIG3 LRR1 LRWD1 MCIDAS MCM10 MCM2 MCM3 MCM4 MCM5 MCM6 MCM7
MCM8 MCM9 MCMBP METTL4 MGME1 MMS22L MRE11 MUS81 NBN NOC3L NUCKS1 NUGGC NYNRIN OOEP ORC1 ORC2 ORC3 ORC4 ORC5 ORC6 PARP1 PCNA PHIP PNKP POLA1
POLA2 POLB POLD1 POLD2 POLD3 POLD4 POLE POLE2 POLE3 POLE4 POLG POLG2 POLN POLQ POLRMT PRIM1 PRIM2 PRIMPOL PURA RAD50 RAD51 RAD51C RBBP8 RBX1 RECQL
RECQL5 REV3L RFC1 RFC2 RFC3 RFC4 RFC5 RFWD3 RNASEH1 RNASEH2A RPA1 RPA4 RRM1 RRM2B RTEL1 SAMHD1 SETMAR SLFN11 SMARCAL1 SSBP1 TERF1 TERF2 TICRR TIMELESS TIPIN
TK1 TONSL TOPBP1 TRAIP TWNK UPF1 WDHD1 WDR18 WIZ WRN WRNIP1 XRCC3 ZNF365 ZPR1 ZRANB3
